Factor: MTA2 (metastasis associated 1 family member 2)
Organism: Homo sapiens
Source: GTRD 20.06 (part 3 of 4)
Method: at least one ChIP-seq meta-cluster of the factor in the promoter, -1000 to +100 bp from the transcription start site

Bound genes, continued:
HYCC2, HYOU1, IARS1, IBA57, IBA57-DT, IBTK, ICAM1, ICAM2, ICAM4-AS1, ICAM5, ICE1, ICE2, ICMT, ICMT-DT, ID2, IDE, IDH1, IDH1-AS1, IDH3A, IDH3B, IDI1, IDO1, IDO2, IDUA, IER2,
IER3IP1, IER5L, IFFO1, IFFO2, IFI16, IFI27L1, IFI6, IFIH1, IFITM3, IFNA2, IFNAR1, IFNG, IFRD1, IFRD2, IFT140, IFT20, IFT25, IFT38, IFT46, IFT52, IFT57, IFT70A, IFT74, IFT80, IFT81,
IFT88, IGBP1, IGF1, IGF1R, IGF2BP3, IGFBP3, IGFBP7, IGFL2-AS1, IGFN1, IGHV2-26, IGHV3-53, IGHV3-63, IGKV3-20, IGLC1, IGLJ5, IGLL1, IGLL5, IGLV1-40, IGLV1-44, IGLV1-47, IGLV1-51, IGLV3-25, IGLV3-6, IGLV6-57, IGLV7-46,
IGLVV-66, IGSF3, IKBIP, IKBKB, IKBKB-DT, IKBKG, IKZF1, IKZF2, IKZF4, IL10RA, IL10RB, IL11, IL12RB1, IL12RB2, IL15RA, IL16, IL18RAP, IL19, IL1R1, IL21R, IL23A, IL23R, IL2RB, IL36RN, IL40,
IL4I1, IL4R, IL6, IL6R-AS1, IL6ST, IL7R, IL9R, ILF3, ILF3-DT, ILRUN, IMMP1L, IMMP2L, IMMT, IMP3, IMPA1, IMPA2, IMPACT, IMPDH2, INAFM1, ING2, ING3, ING4, ING5, INHA, INIP,
INO80, INO80B, INO80B-WBP1, INO80C, INPP4B, INPP5B, INPP5E, INPP5F, INPP5K, INPPL1, INSIG1, INSIG2, INSR, INTS1, INTS10, INTS12, INTS14, INTS3, INTS4, INTS9, INTU, INVS, IPO11, IPO13, IPO4,
IPO5, IPO7, IPO8, IQANK1, IQCE, IQCF2, IQCH-AS1, IQCK, IQGAP2, IQSEC1, IQSEC3, IQUB, IRAG2, IRAK1BP1, IRAK2, IRAK4, IRF1, IRF2BP2, IRF2BPL, IRF3, IRF4, IRF7, IRF8, IRF9, IRGQ,
IRX3, IRX5, ISG20, ISL2, ISLR2, IST1, ISY1, ISY1-RAB43, ITCH, ITFG1, ITFG2, ITFG2-AS1, ITGA11, ITGA2B, ITGA4, ITGA5, ITGA7, ITGA8, ITGAL, ITGAM, ITGB2, ITGB2-AS1, ITGB3BP, ITGB5, ITGB6,
ITGB7, ITM2A, ITM2BP1, ITM2C, ITPA, ITPK1, ITPKA, ITPKB-IT1, ITPR1, ITPR2, ITPRIP, ITSN1, ITSN2, IVL, IVNS1ABP, IWS1, JADE1, JADE2, JAG2, JAK2, JAK3, JAKMIP1, JARID2-AS1, JAZF1, JCAD,
JCHAIN, JMJD1C, JMJD6, JMY, JOSD1, JOSD2, JPH1, JPH2, JPX, JUN, JUND, JUP, KANK2, KANSL1, KANSL1-AS1, KANSL2, KANSL3, KARS1, KAT2B, KAT7, KAT8, KAZALD1, KAZALD1-DT, KAZN, KBTBD2,
KBTBD3, KBTBD4, KBTBD6, KBTBD6-DT, KCNAB2, KCNC4-DT, KCNG3, KCNH2, KCNH4, KCNH6, KCNIP1-OT1, KCNIP2, KCNJ12, KCNJ2, KCNJ2-AS1, KCNJ5-AS1, KCNJ6, KCNK1, KCNK12, KCNK15, KCNK3, KCNMB1, KCNN1, KCNN3, KCNN4,
KCNQ2, KCNQ4, KCNRG, KCNT1, KCTD1, KCTD10, KCTD15, KCTD16, KCTD18, KCTD19, KCTD2, KCTD20, KCTD3, KCTD6, KCTD9, KDM1A, KDM2A, KDM2B, KDM3A, KDM4C, KDM4D, KDM5A, KDM5B, KDM5C, KDM5D,
KDM8, KDSR, KEL, KGD4, KHDC1, KHDC1-AS1, KHDC4, KHDRBS1, KHDRBS3, KHK, KHNYN, KIAA0232, KIAA0319L, KIAA0825, KIAA1143, KIAA1191, KIAA1217, KIAA1586, KIAA1671, KIAA1958, KIAA2013, KICS2, KIF11, KIF12, KIF13A,
KIF13B, KIF15, KIF1B, KIF20A, KIF20B, KIF21A, KIF22, KIF2A, KIF2C, KIF3B, KIFAP3, KIFC1, KIFC2, KIR3DX1, KIRREL1, KIRREL2, KLC1, KLC2, KLC4, KLF1, KLF13, KLF2, KLF4, KLF5, KLF6,
KLHDC1, KLHDC10, KLHDC4, KLHDC8A, KLHDC8B, KLHDC9, KLHL12, KLHL20, KLHL22, KLHL24, KLHL26, KLHL27, KLHL28, KLHL30, KLHL32, KLHL36, KLHL42, KLHL5, KLHL6, KLHL7, KLHL9, KLK1, KLK10, KLK2, KLK4,
KLKP1, KLLN, KLRG1, KLRK1-AS1, KMO, KMT2A, KMT2D, KMT5A, KMT5B, KNL1, KNOP1, KPNA1, KPNA6, KPNB1, KPNB1-DT, KRABD3, KRABD5, KRAS, KREMEN1, KRI1, KRIT1, KRR1, KRT15, KRT18, KRT28,
KRT77, KRT8, KRT80, KRTAP1-3, KRTAP16-1, KRTAP2-4, KRTCAP3, KSR1, KSR2, KTI12, KXD1, KYAT1, KYAT3, L3MBTL1, L3MBTL3, L3MBTL4, LACTB, LAGE3, LAIR1, LAMA2, LAMA3, LAMB1, LAMB3, LAMB4, LAMC1,
LAMP1, LAMTOR3, LAMTOR5, LAMTOR5-AS1, LANCL1, LAPTM4A, LAPTM4B, LARGE1, LARP1, LARP4, LARS1, LAS1L, LAT2, LBH, LBR, LBX2-AS1, LCA5L, LCK, LCLAT1, LCN15, LCNL1, LCP1, LCT-AS1, LCTL, LDAF1,
LDC1P, LDLR, LDLRAD4, LDLRAP1, LEF1, LEF1-AS1, LEMD2, LENG1, LENG8, LENG8-AS1, LEPR, LEPROT, LEPROTL1, LETM2, LFNG, LGALS1, LGALS12, LGALS2, LGALS8, LGALS8-AS1, LGALS9C, LGI4, LGR6, LHFPL4, LHX2,
LHX6, LIAS, LIF-AS2, LIFR, LIG1, LILRB1, LIMA1, LIMCH1, LIMD1, LIMD2, LIMK1, LIMS1, LIMS2, LIN28B, LIN54, LIN7B, LINC-PINT, LINC00163, LINC00240, LINC00303, LINC00336, LINC00426, LINC00427, LINC00471, LINC00484,
LINC00494, LINC00543, LINC00620, LINC00635, LINC00656, LINC00662, LINC00665, LINC00667, LINC00680, LINC00690, LINC00853, LINC00863, LINC00869, LINC00877, LINC00879, LINC00881, LINC00885, LINC00886, LINC00917, LINC00933, LINC00957, LINC00958, LINC00964, LINC00973, LINC01011,
LINC01022, LINC01038, LINC01087, LINC01091, LINC01128, LINC01132, LINC01159, LINC01206, LINC01215, LINC01258, LINC01260, LINC01275, LINC01287, LINC01303, LINC01315, LINC01317, LINC01342, LINC01347, LINC01348, LINC01353, LINC01354, LINC01366, LINC01409, LINC01410, LINC01433,
LINC01447, LINC01460, LINC01465, LINC01483, LINC01484, LINC01504, LINC01506, LINC01523, LINC01547, LINC01562, LINC01565, LINC01569, LINC01586, LINC01607, LINC01629, LINC01703, LINC01770, LINC01779, LINC01781, LINC01816, LINC01844, LINC01852, LINC01871, LINC01910, LINC01929,
LINC02018, LINC02026, LINC02028, LINC02052, LINC02090, LINC02105, LINC02112, LINC02166, LINC02168, LINC02193, LINC02202, LINC02226, LINC02227, LINC02249, LINC02268, LINC02274, LINC02288, LINC02391, LINC02392, LINC02404, LINC02432, LINC02453, LINC02541, LINC02569, LINC02579,
LINC02583, LINC02593, LINC02613, LINC02614, LINC02615, LINC02623, LINC02642, LINC02643, LINC02709, LINC02723, LINC02733, LINC02739, LINC02762, LINC02772, LINC02831, LINC02846, LINC02851, LINC02863, LINC02901, LINC02908, LINC02909, LINC02920, LINC02953, LINC02981, LINC02984,
LINC02985, LINC02987, LINC03009, LINC03021, LINC03023, LINC03033, LINC03034, LINC03146, LINGO1, LINS1, LITAF, LIX1L, LIX1L-AS1, LLGL1, LLGL2, LLPH, LLPH-DT, LMAN1, LMAN1L, LMBR1, LMBRD1, LMCD1, LMF1, LMNA, LMNB1,
LMNB1-DT, LMNTD2, LMNTD2-AS1, LNC-LBCS, LNCATV, LNCMB1, LNCTAM34A, LNP1, LNPEP, LNX2, LOC100130357, LOC100130612, LOC100131496, LOC100287148, LOC100288637, LOC100419318, LOC100419891, LOC100422399, LOC100505942, LOC100506235, LOC100506444, LOC100507053, LOC100507250, LOC100652758, LOC100996437,
LOC101926907, LOC101927018, LOC101927344, LOC101927410, LOC101927413, LOC101927588, LOC101927687, LOC101927793, LOC101928008, LOC101928053, LOC101928389, LOC101928937, LOC101928965, LOC101929408, LOC101929488, LOC101929494, LOC101929538, LOC101929566, LOC101929609, LOC105369728, LOC105370103, LOC105370532, LOC105370670, LOC105370777, LOC105370792,
LOC105371062, LOC105371240, LOC105371574, LOC105371734, LOC105371899, LOC105372295, LOC105372435, LOC105372480, LOC105372738, LOC105373346, LOC105373418, LOC105373496, LOC105373888, LOC105374901, LOC105374971, LOC105375614, LOC105375743, LOC105375878, LOC105375903, LOC105376314, LOC105376944, LOC105378333, LOC105379327, LOC105379350, LOC107984643,
LOC107984948, LOC107985020, LOC107985688, LOC107986277, LOC107986951, LOC122455340, LOC124900179, LOC124900193, LOC124900212, LOC124900217, LOC124900228, LOC124900275, LOC124900291, LOC124900296, LOC124900316, LOC124900339, LOC124900372, LOC124900406, LOC124900414, LOC124900430, LOC124900476, LOC124900516, LOC124901355, LOC124901405, LOC124901449,
LOC124902280, LOC124902453, LOC124902596, LOC124902629, LOC124902769, LOC124902860, LOC124903031, LOC124903667, LOC124903956, LOC124904154, LOC124904478, LOC124904522, LOC124904613, LOC124904631, LOC124904634, LOC124904671, LOC124904687, LOC124904701, LOC124904890, LOC124905119, LOC124905134, LOC124906209, LOC124906346, LOC124906348, LOC124906712,
LOC127814295, LOC283038, LOC317727, LOC388282, LOC400622, LOC442497, LOC646548, LOC730668, LOC93429, LOH12CR2, LONP2, LONRF1, LONRF3, LOXL3, LOXL4, LPAR2, LPCAT4, LPGAT1, LPGAT1-AS1, LPIN3, LPP-AS2, LPXN, LRBA, LRCH3, LRFN2,
LRFN3, LRFN4, LRIF1, LRIG1, LRIG2, LRIG2-DT, LRIG3, LRP10, LRP11, LRP12, LRP2BP, LRP3, LRP4-AS1, LRP6, LRPPRC, LRR1, LRRC23, LRRC36, LRRC37A, LRRC37A17P, LRRC37B, LRRC38, LRRC41, LRRC42, LRRC47,
LRRC4B, LRRC59, LRRC63, LRRC75B, LRRC8B, LRRC8D, LRRC8E, LRRFIP2, LRRK2, LRSAM1, LSM10, LSM2, LSM7, LSM8, LSP1, LTA4H, LTAP1, LTB4R, LTBP3, LTBP4, LTC4S, LTN1, LTO1, LTV1, LUC7L2,
LUC7L3, LUCAT1, LUZP1, LXN, LY6E, LY6S-AS1, LY75, LY75-CD302, LY9, LYL1, LYPD5, LYPLAL1, LYPLAL1-DT, LYRM1, LYSMD1, LYSMD2, LYSMD3, LYSMD4, LYST, LZTFL1, LZTR1, LZTS1, LZTS2, LZTS3, M6PR,
MAB21L3, MACC1-OT1, MACIR, MACO1, MAD1L1, MAD2L1, MAD2L1BP, MAD2L2, MADD, MAF1, MAFG, MAFK, MAGEA8, MAGEF1, MAGI3, MAGOHB, MAHAC, MAIP1, MAJIN, MAK16, MALAT1, MALSU1, MALT1, MAML1, MAML2,
MAML3, MAMSTR, MAN1A2, MAN1B1, MAN1B1-DT, MAN2A1, MAN2A2, MAN2C1, MANBAL, MANEA-DT, MAP1A, MAP1LC3B, MAP1LC3B2, MAP1S, MAP2K1, MAP2K2, MAP2K4P1, MAP3K11, MAP3K14, MAP3K20, MAP3K21, MAP3K3, MAP3K4-AS1, MAP3K5, MAP3K6,
MAP3K7, MAP3K7CL, MAP3K8, MAP4K2, MAP4K4, MAP4K5, MAP6D1, MAP7D1, MAPK1, MAPK11, MAPK13, MAPK14, MAPK6, MAPK6-DT, MAPK8, MAPK8IP1, MAPK8IP3, MAPKAP1, MAPKBP1, MAPRE2, MAPT, MARCHF2, MARCHF3, MARCHF4, MARCHF5,
MARCHF6, MARCHF6-DT, MARCHF9, MARF1, MARK1, MARK2P4, MARK4, MAST4, MASTL, MAT2A, MATCAP2, MATR3, MAX, MBD3L1, MBD5, MBD6, MBLAC2, MBNL1, MBOAT1, MBP, MBTD1, MBTPS1, MC5R, MCAT, MCCC1,
MCF2L, MCFD2, MCM10, MCM2, MCM3AP, MCM5, MCM8, MCM8-AS1, MCMBP, MCOLN1, MCPH1, MCRS1, MCUB, MDC1, MDFIC, MDGA1, MDH1, MDH2, MDK, MDM2, MDM4, ME1, ME2, MECOM, MECR,
MED11, MED12L, MED13, MED14, MED15, MED19, MED20, MED23, MED25, MED26, MED31, MED4, MED6, MED8, MEF2A, MEF2C, MEF2C-AS1, MEF2D, MEG3, MEGF8, MEIS2, MEIS3, MELTF, MEMO1, MEN1,
MERTK, MESD, METAP1, METAP2, Metazoa_SRP, METTL13, METTL14, METTL14-DT, METTL15, METTL17, METTL18, METTL21A, METTL23, METTL25, METTL2B, METTL3, METTL4, METTL5, METTL8, METTL9, MEX3C, MFAP3, MFF, MFF-DT, MFHAS1,
MFN1, MFN2, MFNG, MFSD1, MFSD11, MFSD12, MFSD6, MFSD8, MGAT1, MGAT2, MGAT4A, MGAT4B, MGAT5, MGAT5B, MGC12916, MGC16275, MGLL, MGME1, MGP, MGRN1, MGST3, MIA2, MIA3, MIAT, MIATNB,
MIB1, MIB2, MICA, MICA-AS1, MICAL1, MICAL2, MICAL3, MICALL1, MICOS10, MICOS10-DT, MICOS13, MICU1, MICU2, MID1, MIDEAS, MIDN, MIEF1, MIER1, MIF, MIGA1, MIGA2, MIIP, MILIP, MILR1, MINCR,
MINK1, MIP, MIPEP, MIPEPP3, MIPOL1, MIR103A2, MIR1205, MIR1207, MIR1245B, MIR1265, MIR128-1, MIR1302-3, MIR130AHG, MIR140, MIR142HG, MIR1470, MIR153-1, MIR155HG, MIR186, MIR188, MIR1915, MIR193BHG, MIR194-1, MIR194-2HG, MIR205HG,
MIR223HG, MIR30A, MIR3163, MIR3178, MIR3188, MIR3189, MIR3196, MIR3202-2, MIR3613, MIR3662, MIR3681HG, MIR3928, MIR3945HG, MIR425, MIR4252, MIR4276, MIR4309, MIR4322, MIR4425, MIR4435-2HG, MIR4437, MIR4441, MIR4458HG, MIR4470, MIR4479,
MIR4482, MIR4493, MIR449C, MIR4505, MIR4512, MIR4513, MIR4525, MIR4530, MIR4531, MIR4638, MIR4645, MIR4648, MIR4655, MIR4659B, MIR4664, MIR4665, MIR4674, MIR4677, MIR4690, MIR4697HG, MIR4706, MIR4710, MIR4727, MIR4729, MIR4733,
MIR4754, MIR4766, MIR4767, MIR4999, MIR5087, MIR5091, MIR5094, MIR5188, MIR532, MIR548AL, MIR548AW, MIR567, MIR5700, MIR5787, MIR599, MIR607, MIR6083, MIR6090, MIR616, MIR634, MIR638, MIR6509, MIR6781, MIR6790, MIR6825,
MIR6833, MIR6860, MIR6871, MIR6892, MIR7-2, MIR7-3, MIR7-3HG, MIR7849, MIR7852, MIR7976, MIR875, MIRLET7I, MIRLET7IHG, MIS18A, MIS18BP1, MISP3, MITD1, MIX23, MKKS, MKLN1, MKLN1-AS, MKNK1, MKNK2, MKRN1, MKRN2,
MKRN3, MLF1-DT, MLF2, MLH1, MLLT1, MLLT10, MLX, MMADHC-DT, MME, MMEL1, MMP15, MMP9, MMUT, MNAT1, MNS1, MOB1A, MOB3A, MOB4, MOCS1, MON1B, MORC1, MORC2, MORC3, MORF4L1, MORF4L2,
MORN2, MOSPD1, MOV10, MOV10L1, MPC2, MPDU1, MPG, MPHOSPH6, MPHOSPH8, MPHOSPH9, MPLKIP, MPND, MPP2, MPP7, MPPE1, MPZ, MPZL3, MRC2, MREG, MRFAP1, MRFAP1L1, MRM1, MRM3, MRNIP, MRNIP-DT,
MROCKI, MROH1, MRPL1, MRPL11, MRPL12, MRPL13, MRPL16, MRPL18, MRPL2, MRPL20, MRPL27, MRPL28, MRPL3, MRPL30, MRPL32, MRPL33, MRPL34, MRPL36, MRPL38, MRPL39, MRPL4, MRPL41, MRPL42P6, MRPL43, MRPL44,
MRPL45, MRPL46, MRPL48, MRPL51, MRPL53, MRPL54, MRPL57, MRPL58, MRPL9, MRPS10, MRPS11, MRPS12, MRPS15, MRPS17, MRPS18A, MRPS18B, MRPS18C, MRPS21, MRPS22, MRPS23, MRPS26, MRPS27, MRPS28, MRPS31, MRPS31P5,
MRPS33, MRRF, MRTFA, MRTFB, MS4A1, MS4A14, MS4A15, MS4A3, MS4A6A, MS4A7, MSANTD2, MSANTD2-AS1, MSANTD4, MSC, MSC-AS1, MSGN1, MSH3, MSH6, MSI2, MSL1, MSL2, MSL3, MSLNL, MSMP, MSRA,
MSRB2, MSTO1, MSX1, MT-RNR1, MT-TF, MT1F, MT1IP, MTA2, MTAP, MTBP, MTCH2, MTCL1, MTCL2, MTCO3P47, MTDH, MTF2, MTFR1L, MTHFD1, MTHFD1L, MTHFD2L, MTHFR, MTHFSD, MTIF2, MTIF3, MTMR1,
MTMR10, MTMR14, MTMR4, MTMR9LP, MTPN, MTR, MTREX, MTRF1, MTRF1L, MTRFR, MTSS1, MTTP, MTURN, MTUS1, MTX1, MUC1, MUC12-AS1, MUC13, MUC16, MUC3A, MUC4, MUC5B, MUL1, MUS81, MVB12A,
MX1, MX2, MXD1, MXI1, MYADM, MYB, MYBL2, MYBPC2, MYBPH, MYC, MYCBP2, MYCBP2-AS1, MYCBPAP, MYCL, MYDGF, MYEOV, MYG1, MYH9, MYL12-AS1, MYL12A, MYL12B, MYL4, MYL5, MYL6, MYL6B,
MYL6B-AS1, MYLIP, MYLK, MYNN, MYO15B, MYO16, MYO18A, MYO19, MYO1A, MYO1C, MYO1D, MYO1H, MYO3B-AS1, MYO5B, MYO6, MYO7B, MYO9A, MYO9B, MYOF, MYOM2, MYOM3, MYPOP, MYRIP, MZB1, MZT1,
MZT2A, N4BP2L1, N4BP2L2, N4BP3, NAA15, NAA16, NAA20, NAA25, NAA35, NAA38, NAA40, NAA50, NAA80, NAAA, NAALADL2, NAB2, NACA, NACC1, NADK, NADK2, NADSYN1, NAE1, NAF1, NAGLU, NALT1,
NAMPT, NANP, NANS, NAP1L1, NAP1L5, NAPA, NAPB, NAPEPLD, NAPSA, NARS2, NAT16, NAV1, NAV2, NAV3, NAXD, NBEAL1, NBN, NBPF1, NBPF11, NBPF12, NBPF15, NBPF19, NBPF25P, NBPF9, NCALD,
NCAPD2, NCAPD3, NCAPG, NCAPG2, NCBP1, NCBP2-AS1, NCBP3, NCDN, NCEH1, NCF4, NCKAP1, NCKIPSD, NCLN, NCOA2, NCOA4, NCOA5, NCOA7, NCOR2, NCR1, NCR3, NCS1, NDC1, NDC80, NDE1, NDRG2,
NDRG3, NDRG4, NDUFA11, NDUFA5P3, NDUFA6, NDUFA6-DT, NDUFA8P1, NDUFAB1, NDUFAF1, NDUFAF3, NDUFAF5, NDUFAF6, NDUFB1, NDUFB3, NDUFB4, NDUFB5, NDUFB7, NDUFB9, NDUFC1, NDUFC2, NDUFC2-KCTD14, NDUFS1, NDUFS3, NDUFS4, NDUFS6,
NDUFS7, NDUFV1, NDUFV1-DT, NDUFV2, NDUFV2-AS1, NEAT1, NECAB2, NECAB3, NECAP1, NECAP2, NECTIN1, NECTIN1-AS1, NECTIN2, NEDD4, NEDD4L, NEDD8, NEDD8-MDP1, NEIL1, NEIL2, NEIL3, NEK1, NEK2, NEK4, NEK6, NEK9,
NELFA, NELFB, NELFCD, NELFE, NEMF, NEMP1, NEU4, NEURL1-AS1, NEURL1B, NEURL2, NF1, NFASC, NFATC1, NFATC2IP, NFATC3, NFATC4, NFE2, NFE2L1, NFE2L1-DT, NFE2L2, NFE2L3, NFIA, NFIB, NFIB-AS1, NFIC,
NFIL3, NFIX, NFKB1, NFKB2, NFKBIA, NFKBIB, NFKBID, NFKBIE, NFKBIL1, NFKBIZ, NFRKB, NFS1, NFX1, NFXL1, NFYA, NFYC, NGEF, NHEJ1, NHERF1, NHLRC3, NHS, NHSL3, NIBAN1, NIBAN3, NIN,
NINJ1, NINL, NIPA1, NIPA2, NIPAL3, NIPSNAP1, NIPSNAP2, NISCH, NKAIN1, NKAIN4, NKAPD1, NKD1, NKD2, NKG7, NKIRAS1, NKIRAS2, NKTR, NLK, NLRC3, NLRC5, NLRP7, NLRX1, NMD3, NME1, NME1-NME2,
NME2, NME4, NME7, NMRAL1, NMT1, NMT2, NNMT, NOA1, NOC3L, NOC4L, NOD2, NOG, NOL12, NOL4L, NOL7, NOL8, NOLC1, NOM1, NOMO1, NONO, NOP53, NOP53-AS1, NOP56, NOP58, NOP9,
NORAD, NOS3, NOTCH1, NOTCH2NLA, NOTCH4, NOX5, NPAT, NPEPPSP1, NPHS1, NPIPB2, NPL, NPM3, NPPB, NPPC, NPRL2, NPRL3, NPTX1, NPTXR, NPY, NQO2, NR1D1, NR1D2, NR1H2, NR1H3, NR2C1,
NR2C2, NR2F1, NR2F2, NR2F6, NR4A1, NR4A3, NR6A1, NRARP, NRAV, NRBF2, NRDC, NREP, NRG4, NRIP1, NRM, NRN1L, NRP2, NRSN2, NRSN2-AS1, NRXN2, NSD3, NSFL1C, NSL1, NSMAF, NSMCE2,
NSMCE3, NSMF, NSRP1, NSUN3, NSUN4, NSUN6, NT5C, NT5C2, NT5C3A, NT5E, NTAN1, NTMT1, NTN1, NUBP1, NUBP2, NUBPL, NUCB1-AS1, NUCB2, NUCKS1, NUDCD2, NUDT1, NUDT13, NUDT14, NUDT15, NUDT17,
NUDT18, NUDT3, NUDT4, NUDT5, NUDT6, NUDT7, NUDT9, NUF2, NUFIP2, NUMA1, NUMBL, NUP107, NUP133, NUP153, NUP155, NUP188, NUP210, NUP37, NUP43, NUP58, NUP62, NUP85, NUP88, NUP93, NUS1,
NUTF2, NUTM2A-AS1, NUTM2B-AS1, NVL, NXN, NXNL2, NXT1, NYAP1, OARD1, OASL, OAZ3, OBI1, OBSCN-AS1, OBSL1, OCEL1, OCIAD1, ODAD1, ODAD3, ODC1, ODR4, OGDH, OGFOD3, OGFR, OGFRL1, OGT,
OIP5-AS1, OLFM2, ONECUT1, OPA3, OPN3, OPRL1, OPTN, OR2Q1P, OR4G3P, OR51J1, OR52A4P, OR7G3, ORAI1, ORC3, ORC4, ORMDL1, OSBP2, OSBPL10, OSBPL10-AS1, OSBPL11, OSBPL3, OSBPL5, OSBPL7, OSBPL9, OSER1,
OSER1-DT, OSGIN2, OSM, OST4, OSTM1, OTUD1, OTUD4, OTUD5, OTUD6B, OTUD6B-AS1, OTULIN, OTULIN-DT, OVOL1-AS1, OVOS2P, OXGR1, OXSR1, P2RX1, P2RX4, P2RX5, P2RX5-TAX1BP3, P2RX6, P2RY10, P2RY12, P2RY8, P3H3,
P4HA1, P4HB, PA2G4, PAAF1, PABIR2, PABIR3, PABPC1, PABPC4, PABPN1, PACC1, PACRG-AS3, PACRGL, PADI2, PAFAH1B2, PAFAH2, PAG1, PAH, PAIP1, PAK1, PALB2, PALM, PALM3, PALS2, PAM16, PAN2,
PANK1, PANK1-AS1, PAOX, PAPLN, PAPOLA, PAPPA, PAPSS1, PAQR4, PAQR7, PAQR9, PAQR9-AS1, PARAIL, PARD6B, PARD6G, PARK7, PARL, PARN, PARP1, PARP10, PARP11, PARP14, PARP15, PARP16, PARP2, PARP6,
PARPBP, PARVB, PARVG, PASK, PATL1, PATL1-DT, PATZ1, PAWR, PAXBP1, PAXBP1-AS1, PBK, PBRM1, PBX1, PBX1-AS1, PBX2, PBX3, PC, PCBD2, PCBP1, PCBP1-AS1, PCBP2, PCBP4, PCCA, PCCB, PCDH1,
PCDH12, PCDH9, PCDHB3, PCDHGC3, PCED1A, PCED1B, PCF11, PCGF1, PCGF3, PCGF5, PCID2, PCK1, PCLAF, PCM1, PCMT1, PCMTD1, PCNA, PCNX2, PCNX3, PCNX4, PCNX4-DT, PCOLCE, PCOLCE-AS1, PCSK1, PCSK1N,
PCSK4, PCSK5, PCSK6, PCSK6-AS1, PCSK7, PCYT2, PDCD1LG2, PDCD5, PDCD6, PDCD6IP, PDE2A, PDE4A, PDE4B, PDE4C, PDE4D, PDE4D-AS1, PDE6B, PDE6D, PDE6G, PDE7A, PDF, PDGFA, PDGFB, PDGFRB, PDHA1,
PDHB, PDHX, PDIA2, PDIA6, PDK1, PDK2, PDK4, PDLIM2, PDLIM5, PDLIM7, PDP2, PDS5A, PDS5B, PDSS1, PDXDC1, PDXK, PDZD8, PDZD9, PEA15, PEAK1, PEBP4-AS1, PECR, PEF1, PELI2, PELI3,
PELP1, PELP1-DT, PEMT, PER1, PER2, PEX10, PEX11B, PEX11G, PEX12, PEX13, PEX14, PEX19, PEX3, PEX5, PEX6, PFAS, PFDN4, PFDN5, PFDN6, PFKFB3, PFKL, PFKM, PFN2, PGA3, PGAM5,
PGAP1, PGAP3, PGBD2, PGC, PGGHG, PGGT1B, PGK1, PGLS-DT, PGM1, PGM2, PGM2L1, PGM3, PGM5P2, PGP, PGRMC2, PGS1, PHACTR2, PHAX, PHC1, PHC2, PHC3, PHF1, PHF12, PHF19, PHF2,
PHF20, PHF21A, PHF3, PHF5A, PHF6, PHF7, PHIP, PHKB, PHKG2, PHLDA1, PHLDA2, PHLDB1, PHLDB2, PHLDB3, PHLPP1, PHRF1, PHYH, PHYHD1, PI16, PI4KB, PIANP, PIAS1, PIAS4, PICALM, PICK1,
PIDD1, PIERCE2, PIEZO1, PIGC, PIGF, PIGL, PIGP, PIGS, PIGT, PIGV, PIGW, PIGX, PIH1D1, PIH1D2, PIK3AP1, PIK3CA, PIK3CA-DT, PIK3CD, PIK3CD-AS1, PIK3R1, PIK3R3, PIK3R4, PIK3R5-DT, PIK3R6, PIKFYVE,
PILRB, PIMREG, PINX1, PIP4K2A, PIP4K2B, PIP4P2, PIP5K1A, PIP5K1B, PIP5K1C, PIPOX, PISD, PITHD1, PITPNA, PITPNA-AS1, PITPNM1, PITPNM3, PITRM1, PIWIL4, PJVK, PKD1L2, PKDCC, PKIB, PKIG, PKM, PKMYT1,
PKN1, PKNOX1, PKP4, PLA2G12A, PLA2G1B, PLA2G4D, PLA2G6, PLAA, PLAAT5, PLAC8, PLAC9, PLAGL2, PLAT, PLAUR, PLCB3, PLCD1, PLCD4, PLCG1, PLCL2, PLCXD1, PLCXD2, PLD2, PLD4, PLEC, PLEK,
PLEKHA2, PLEKHA4, PLEKHA6, PLEKHB2, PLEKHG1, PLEKHG2, PLEKHG5, PLEKHG6, PLEKHH3, PLEKHJ1, PLEKHM1, PLEKHM1P1, PLIN3, PLK3, PLK5, PLPBP, PLPP5, PLPP6, PLS1, PLSCR1, PLSCR2, PLSCR3, PLVAP, PLXDC1, PLXNA2,
PLXNB3, PLXNC1, PLXND1, PMAIP1, PMCH, PMEPA1, PMFBP1, PML, PMPCB, PMS1, PMS2, PMS2CL, PMS2P3, PMS2P4, PNCK, PNISR, PNKD, PNKP, PNN, PNO1, PNPLA4, PNPLA6, PNPLA7, PNPLA8, PNRC1,
PNRC2, POC1B-GALNT4, POFUT1, POFUT3, POFUT4, POGK, POGLUT3, POGZ, POLA1, POLD1, POLDIP3, POLE2, POLE3, POLE4, POLG, POLG-DT, POLI, POLK, POLL, POLN, POLR1A, POLR1F, POLR1G, POLR2B, POLR2D,
POLR2E, POLR2G, POLR2H, POLR2J4, POLR2K, POLR3B, POLR3C, POLR3D, POLR3F, POLR3G, POM121, POM121C, POMP, PON2, POP4, POP5, POP7, POR, PORCN, POU2AF1, POU2F2, POU2F3, POU3F2, POU6F2, PPA1,
PPA2, PPARGC1A, PPCDC, PPFIA1, PPFIA3, PPFIBP2, PPHLN1, PPIA, PPIB, PPID, PPIG, PPIH, PPIL2, PPIL4, PPM1B, PPM1F, PPM1H, PPM1J, PPM1K, PPM1N, PPOX, PPP1CA, PPP1CB, PPP1CC, PPP1R10,
PPP1R11, PPP1R12A, PPP1R12B, PPP1R12C, PPP1R13L, PPP1R14A, PPP1R14B, PPP1R14B-AS1, PPP1R14C, PPP1R15A, PPP1R15B, PPP1R16B, PPP1R18, PPP1R1B, PPP1R21, PPP1R35, PPP1R37, PPP1R3D, PPP1R3E, PPP1R8, PPP1R9B, PPP2CA, PPP2CB, PPP2R2A, PPP2R3B,
PPP2R5A, PPP2R5B, PPP2R5C, PPP2R5D, PPP3CA, PPP3CB, PPP3CB-AS1, PPP3R1, PPP4C, PPP4R1, PPP4R3A, PPP4R3B, PPP4R3B-DT, PPP5D1P, PPP6C, PPP6R1, PPP6R3, PPTC7, PRADC1, PRAME, PRANCR, PRCC, PRCP, PRDM1, PRDM10,
PRDM10-DT, PRDM11, PRDM2, PRDX2, PRDX3, PRDX4, PRDX5, PRDX6, PRELID3A, PREPL, PREX2, PRIM2, PRIMPOL, PRKAB2, PRKACB, PRKAG1, PRKAR1A, PRKAR1B, PRKAR1B-AS1, PRKCA, PRKCD, PRKCE, PRKCH, PRKCI, PRKCQ-AS1,
PRKCSH, PRKCZ, PRKD1, PRKRA, PRKRIP1, PRKX, PRKY, PRLH, PRLR, PRMT1, PRMT2, PRMT2IP, PRMT3, PRMT7, PRMT9, PRNP, PROCA1, PROSER1, PROSER3, PROZ, PRP4K, PRPF18, PRPF3, PRPF31, PRPF4,
PRPF40A, PRPF40B, PRPF6, PRPSAP1, PRPSAP2, PRR13, PRR14, PRR3, PRR36, PRR5, PRR5-ARHGAP8, PRR7, PRRC2A, PRRC2B, PRRC2C, PRRT2, PRRT4, PRSS16, PRSS21, PRSS22, PRSS33, PRSS57, PRSS8, PRUNE1, PRX,
PRXL2B, PSAP, PSCA, PSD2-AS1, PSD3, PSD4, PSEN2, PSENEN, PSIP1, PSKH1, PSMA1, PSMA2, PSMA6, PSMB1, PSMB7, PSMB9, PSMC3IP, PSMC5, PSMD1, PSMD10, PSMD11, PSMD13, PSMD14, PSMD14-DT, PSMD2,
PSMD3, PSMD4, PSMD6, PSMD7, PSMD7-DT, PSMD9, PSME1, PSME2, PSME3, PSMF1, PSMG1, PSMG3, PSMG3-AS1, PSPH, PSRC1, PSTPIP1, PTAFR, PTAR1, PTBP1, PTBP3, PTCD1, PTCD3, PTCH1, PTDSS2, PTEN,
PTGER2, PTGES2, PTGES2-DT, PTGES3, PTGIR, PTGR3, PTH2, PTK2, PTK2B, PTK7, PTMS, PTOV1, PTP4A2, PTPA, PTPN11, PTPN12, PTPN18, PTPN22, PTPN4, PTPN6, PTPN7, PTPN9, PTPRA, PTPRD, PTPRD-AS1,
PTPRG, PTPRK, PTRH1, PTRH2, PTRHD1, PUDP, PUF60, PUM1, PUM3, PURA, PURG, PUS10, PUS7, PUS7L, PVALEF, PVRIG, PWP1, PWWP2A, PWWP3A, PXN, PXT1, PYCR1, PYGB, PYM1, PYROXD1,
PYROXD2, QARS1, QRICH1, QSER1, QSOX1, QTGAL, QTMAN, QTRT2, R3HCC1, R3HDM1, R3HDM2, R3HDM2-DT, R3HDM4, RAB10, RAB11A, RAB11B, RAB11FIP2, RAB11FIP4, RAB12, RAB13, RAB14, RAB19, RAB1A, RAB22A, RAB26,
RAB29, RAB2A, RAB30, RAB33B-AS1, RAB37, RAB39A, RAB3A, RAB3D, RAB3GAP2, RAB3IL1, RAB4B, RAB5A, RAB5B, RAB6A, RAB7A, RAB7B, RAB8B, RABAC1, RABEP2, RABGAP1L, RABGGTA, RABIF, RAC1, RAC2, RAC3,
RAD1, RAD17, RAD23B, RAD51AP1, RAD51C, RAD51D, RAD52, RAD9A, RAD9B, RADIL, RAG1, RAG2, RAI1, RALA, RALB, RALGAPA1, RALGAPA2, RALGDS, RALGPS1, RANBP1, RANBP2, RANBP6, RANGAP1, RANGRF, RAP1A,
RAP1B, RAP2A, RAP2C-AS1, RAPGEF2, RAPGEF3, RAPGEF5, RARA, RARG, RARS1, RARS2, RASAL1, RASAL2, RASAL2-AS1, RASGEF1B, RASGRP2, RASL10B, RASSF10, RASSF2, RASSF3, RASSF3-AS1, RASSF4, RASSF5, RAVER1, RBAK, RBAK-RBAKDN
